ZNF670 (zinc finger protein 670)
Homo sapiens, ChEA3 tissue library, endocrine glands

Content: genes co-expressed with the factor in samples of this tissue

Co-expressed genes (300):
ADNP2, GEM, RP11-18B3.2, ZNF281, ETF1, CCNT1, GPR176, MAFG, SNAPC1, ZNF35, KPNA4, RELT, SRFBP1, SRP72P2, CBX5P1, POLR3D, RLF, ZNF878, NEMP1, TNFSF9, LRRC8E, CBL, LCORL, DLX2, CTD-2540L5.9,
SLC3A2, ADAM21, ELK1, ELL, CDK5R1, SIRT1, TMED7-TICAM2, ZNF695, RP11-529H22.1, MED1, RBM27, RNF114, CELF1, M6PR, HMGB1P14, RBM15, SQSTM1, COX6A1P2, MTND5P26, ZSCAN20, NFIL3, CHD1, RP11-393I2.2, KYAT1, MYSM1,
ZBTB6, MARK2P8, B3GNT5, TEX10, ULBP2, SLC7A5P1, RP11-575G13.2, USP36, ZNF207, TOR1B, DOHH, TMPRSS15, PPP1R15A, IQCJ-SCHIP1, FOXD1, GAS2L3, ARL5B, OCLM, FEM1C, NUFIP2, ENTPD7, NUP58, RP11-392O18.2, TAF4B, TRMT61A,
PRNP, SMCR8, GAD2, PAQR3, ZBTB11, PI4K2A, ZNF473, MAPK6, RP11-529K1.3, NEU1, TFAP2E, ZNF654, HEXB, ZNF280A, LRTM3, RRAGC, ATG14, ZSWIM6, UBR4, TATDN1P1, PLAGL2, TXLNG, FTH1P15, TMEM38B, HIF1A,
EIF5A2, DYRK3, SH2D5, OSBPL8, MAGEA3, ZNF322P1, TAF9, RP11-544O24.2, RP11-767N6.2, MTND4P32, ADAM20, MXD1, CTBP2P8, MFAP3, RP11-156P1.2, MEX3B, CEP295NL, QSOX2, SLC35A2, HRH1, PLEKHF2, RP11-737O24.3, AC007919.18, VPS18, MPP3,
ZSWIM4, RP11-397P13.6, UTP20, RAB3B, NOC3L, RP11-536L3.4, SEC61A2, ARL8B, CLCF1, RBM12, RPL7AP65, EPG5, AC004945.1, MAP3K19, TSC22D2, FOXN2, LRRC37A15P, GCNT7, GNL2, PVR, MID1, ZBTB34, ADCY10, URB2, YOD1,
CDK2, TRPC4, NUP153, CREBRF, RASAL2, GPATCH3, AC002075.3, PEA15, C4orf46, CLDND1, STX3, PLD6, THAP1, NOC2L, TRPM7, RP11-201O14.1, RP11-235P11.1, CBARP, TLCD3A, RAD18, AGFG1, ALKBH1, RP11-45M22.4, EAF1, SLC7A5P2,
FAM53C, TET3, MIMS1, HEATR1, MCTP1, PAICSP1, RNF103-CHMP3, MOB1A, RP4-814D15.1, DNA2, ADAM20P3, GNG12, AOC2, AC006355.3, RPL21P121, OVGP1, TCF24, FERP1, CTD-2410N18.5, RNF175, MEX3C, ATG12, ZNF317, PUM1, CDC25C,
HNRNPK, SACK1G, FASTKD5, ATP13A3, PPP1R15B, AC093616.4, MAGEA2, TAF5, SPTY2D1, DIAPH3, RAB8B, WDR49, NAP1L4P1, RCOR1, EIF3FP1, ATP6V1B2, SPMIP2, PATL1, FBXO28, UBE2S, BLZF1, YBX1, ILRUN, RPSAP52, ATAD2,
E2F1, CLIC4, AC007279.2, MTCYBP32, CLTC, GJA9, AC006486.9, GLIPR1, MAD2L2, RPRD1B, MIPEPP1, RALGAPA1P1, RBM24, HNRNPA1P68, SNX8, LAMP2, CKS1BP3, PPP2R2A, RFK, RP11-123N4.4, SLC19A2, BAGE2, RP11-551G24.2, SIX4, PMAIP1,
AL365181.1, GPR3, GNA13, FANCB, ADORA2B, ZBTB43, RRN3, FRMD6, LY96, DRC2, TUFT1, AL590235.1, AMOTL2, SOCS4, DMRTA1, AC009022.1, RBM48P1, LIN54, ZFYVE26, SCYL2, HASPIN, POU5F1P4, LYPD1, SPATA25, MAPK6P3,
FKBP15, RPS26P6, PTBP3, CWC22, NFKBIB, PPRC1, SENP1, DDX6, RP11-59E19.3, OTUD3, CRY1, MTATP6P19, CHRM4, UAP1L1, DNTTIP2, CCNT2, CDKN2AIP, LSMEM1, KLHL26, MAGEA2B, HNRNPA3P9, ZNF787, ZFYVE1, SHOX2, KLHL11
